# ATF6B (activating transcription factor 6 beta)

Organism: Homo sapiens
Source: ChEA3, ARCHS4 co-expression library
Content: the 300 genes whose expression follows the factor's most closely across public RNA-seq samples

Co-expressed genes (300):
ARMC10, DNM2, TYK2, GRK2, STAT6, OPHN1, HERC2P8, SYMPK, ARHGEF1, HERC2P5, KPNA5, LENG8, SLC35E3, ORC6, RPS6KA5, PSD4, CD151, CCDC88B, PEX26, SLC12A9, ZNF506, FMNL1, GEMIN6, ARHGAP4, FBRS,
TMEM259, GNAI2, CSK, PBX2, ARAP1, ZNF556, SH3BP1, WAS, LRCH4, MAP3K11, EPN1, PARP10, EML3, ZBTB7B, EBPL, NBEAL2, ZNF554, SUN2, MED25, PKN1, TNRC18, GMIP, MOB3A, LRP10, SCIMP,
AKNA, EHBP1L1, RASGRP3, ANAPC2, TCIRG1, MLLT6, PPP6R1, STK10, GPSM3, MYO9B, ZNF445, KMT2B, CIC, ARHGAP30, EFHD2, PCSK7, PLCB2, TBC1D8B, ARRB2, MAN2B1, WDTC1, PPP1R18, SPN, RIN3, FAM78A,
HDAC10, ARHGAP45, TGFB1, TMC6, PRKCSH, CLCN7, ELF4, SBNO2, ZMIZ2, PPP1R9B, CRTC2, GNB2, ABCA7, OGFR, ADCY7, SIPA1, CORO1A, FAM193B, UNC13D, PARVG, INPPL1, ZNF865, SPI1, NOP53, ARHGAP27,
ADGRE5, CLASRP, ATG16L2, C5AR2, RAB5C, PPM1F, ITGB2, TMC8, HLA-A, LGALS9, PACS1, DENND4B, BAG6, PLEKHM1P1, ORAI2, GIGYF1, PRRC2A, RARA, ATXN2L, MEFV, ARHGEF2, MVP, L2HGDH, PITPNM1, CYTH4,
ZSWIM8, SYTL1, MED15, DCAF15, SULT1C2, VASP, MYO1F, TNFRSF14, SHKBP1, GAK, ZYX, CD37, SLC28A2, SRRM2, ADAMTS4, AP1M1, TLE5, MICAL1, SCAMP4, SF3A2, PIK3CD, PRKD2, HLA-B, UNC93B1, OR7E94P,
RASGRP2, CYB561A3, CTDSP1, NADK, RASGRP4, CLN3, SNRNP70, LSP1, PTPN6, ACAP1, CYBA, SH3BP2, HCLS1, LTBR, IHO1, TUBGCP6, MAN2C1, NMNAT1, TEPSIN, HDAC7, PRKCD, RNF44, HNRNPUL1, LAPTM5, RAC2,
NUCB1, PNPLA6, PPP1R12C, MBD6, IL4R, TNK2, CORO7, SMAP2, MGRN1, CSNK1G2, PIEZO1, GRK6, MINK1, NFAM1, SF1, CDHR4, ADAM8, MAN2B2, INO80E, MOGS, LASP1, ATP2A3, INPP5D, PLEKHM1, KLF13,
TSLIG3C, ANKRD13D, PCNX3, MBOAT7, NRROS, RPS6KA1, ENGASE, KDM2A, RGL2, TNFRSF1A, LIMD2, RASAL3, CYTH1, KCNAB2, MYO15B, KLHL33, SH2B1, SLC38A10, ABHD17A, PTK2B, PFKL, TAP2, GRINA, MSN, PRAM1,
DGKZ, LDB1, MYO1G, DEF6, NCF4, SAP25, ANXA11, CPSF1, TOMM5, STK11, RXRB, MARK2, NUP210, TCEANC2, DOK3, FGR, PML, ANKLE2, KCNJ15, ARHGDIA, LILRA2, SIDT2, RAB43, ORC4, FGD3,
LFNG, PSMB5, CAPN15, ISY1-RAB43, C5AR1, ITGAL, REXO1, CIZ1, RAPGEF1, ICAM3, GSK3A, WDR81, MAP2K2, U2AF2, STAT5B, KLF2, PXN, LMF2, RNF166, PLXNB2, EVL, APH1A, RAVER1, RXRA, RCSD1,
SLC9A4, MEF2D, ABTB1, FLOT2, HIGD1A, LRRC25, WASH2P, WASH6P, GSDMD, CSNK1D, AKT1, TNFRSF1B, ZDHHC18, RAN, HLA-E, IL17RA, TRABD, UBALD2, JMJD7-PLA2G4B, MGAT1, DPP7, LILRA5, HLA-C, PRR14, DDX51
